generation of catalytic spliceosome for second transesterification step (GO:0000350)
Mus musculus, miEAA, GO Annotations indirect mature

microRNAs (14):
- mmu-miR-1b-5p
- mmu-miR-3097-3p
- mmu-miR-329-3p
- mmu-miR-362-3p
- mmu-miR-425-5p
- mmu-miR-466b-3p
- mmu-miR-466c-3p
- mmu-miR-466g
- mmu-miR-466m-3p
- mmu-miR-466o-3p
- mmu-miR-466p-3p
- mmu-miR-5098
- mmu-miR-541-5p
- mmu-miR-717
